GO term: regulation of cellular response to hypoxia
Species: Arabidopsis thaliana
Database: Gene Ontology annotations
Description: Any process that modulates the frequency, rate or extent of cellular response to hypoxia.
Identifier: GO:1900037
Synonyms: regulation of cellular response to hypoxic stress; regulation of cellular response to lowered oxygen tension
Parent terms: is a regulation of cellular response to stress
Regulates: regulates cellular response to hypoxia
Child terms with annotated genes: positive regulation of cellular response to hypoxia (1)
Aspect: biological process
Evidence codes: IBA biological aspect of ancestor; IEP expression pattern; IMP mutant phenotype

Genes annotated directly (2):
- AT3G10040 (sequence-specific DNA binding transcription factor): acts upstream of or within, IEP PMID:25226037
- STOP1 (C2H2 and C2HC zinc fingers superfamily protein): acts upstream of or within, IMP PMID:30882866 | involved in, IBA

Further genes annotated to more specific terms (1):
ADH1
